microRNA set: negative regulation of telomere maintenance via telomere lengthening (GO:1904357)
Species: Homo sapiens
Database: miEAA, GO Annotations indirect mature

microRNAs (304):
hsa-let-7a-5p, hsa-let-7e-5p, hsa-miR-1-3p, hsa-miR-106a-3p, hsa-miR-106a-5p, hsa-miR-106b-5p, hsa-miR-1183, hsa-miR-1207-3p, hsa-miR-122-5p, hsa-miR-1225-3p, hsa-miR-1225-5p, hsa-miR-1227-3p, hsa-miR-1228-5p, hsa-miR-1229-5p, hsa-miR-1233-3p, hsa-miR-124-3p, hsa-miR-1247-3p, hsa-miR-1248, hsa-miR-1253, hsa-miR-125a-3p, hsa-miR-125b-5p, hsa-miR-1273h-5p, hsa-miR-1277-5p, hsa-miR-128-3p, hsa-miR-1285-3p,
hsa-miR-129-1-3p, hsa-miR-129-2-3p, hsa-miR-129-5p, hsa-miR-1291, hsa-miR-1301-3p, hsa-miR-1303, hsa-miR-130a-3p, hsa-miR-130b-3p, hsa-miR-1343-3p, hsa-miR-137-3p, hsa-miR-139-3p, hsa-miR-141-3p, hsa-miR-141-5p, hsa-miR-142-3p, hsa-miR-1468-3p, hsa-miR-149-3p, hsa-miR-149-5p, hsa-miR-155-5p, hsa-miR-15b-5p, hsa-miR-17-5p, hsa-miR-1827, hsa-miR-183-5p, hsa-miR-1910-3p, hsa-miR-192-5p, hsa-miR-193b-3p,
hsa-miR-196a-3p, hsa-miR-19a-3p, hsa-miR-19b-3p, hsa-miR-200a-3p, hsa-miR-203b-3p, hsa-miR-208a-5p, hsa-miR-208b-5p, hsa-miR-20a-5p, hsa-miR-20b-5p, hsa-miR-21-5p, hsa-miR-216b-5p, hsa-miR-218-5p, hsa-miR-221-3p, hsa-miR-221-5p, hsa-miR-223-3p, hsa-miR-2276-5p, hsa-miR-23a-3p, hsa-miR-2467-3p, hsa-miR-25-3p, hsa-miR-25-5p, hsa-miR-26b-5p, hsa-miR-299-5p, hsa-miR-29b-2-5p, hsa-miR-301a-3p, hsa-miR-301b-3p,
hsa-miR-302a-3p, hsa-miR-302b-3p, hsa-miR-302c-3p, hsa-miR-302d-3p, hsa-miR-302e, hsa-miR-3074-5p, hsa-miR-30b-3p, hsa-miR-30b-5p, hsa-miR-30e-5p, hsa-miR-31-3p, hsa-miR-31-5p, hsa-miR-3120-5p, hsa-miR-3123, hsa-miR-3124-3p, hsa-miR-3128, hsa-miR-3135b, hsa-miR-3160-3p, hsa-miR-3163, hsa-miR-3187-5p, hsa-miR-3189-3p, hsa-miR-3192-5p, hsa-miR-32-5p, hsa-miR-324-3p, hsa-miR-324-5p, hsa-miR-328-3p,
hsa-miR-331-3p, hsa-miR-335-5p, hsa-miR-339-5p, hsa-miR-340-5p, hsa-miR-346, hsa-miR-3529-5p, hsa-miR-3609, hsa-miR-3612, hsa-miR-363-3p, hsa-miR-3652, hsa-miR-365a-5p, hsa-miR-365b-5p, hsa-miR-3664-5p, hsa-miR-3666, hsa-miR-367-3p, hsa-miR-3689a-3p, hsa-miR-3689b-3p, hsa-miR-3689c, hsa-miR-372-3p, hsa-miR-373-3p, hsa-miR-375-3p, hsa-miR-376a-3p, hsa-miR-377-5p, hsa-miR-378a-5p, hsa-miR-379-5p,
hsa-miR-3925-5p, hsa-miR-3929, hsa-miR-3934-5p, hsa-miR-3940-3p, hsa-miR-4252, hsa-miR-4257, hsa-miR-4263, hsa-miR-4268, hsa-miR-4279, hsa-miR-4295, hsa-miR-4427, hsa-miR-4430, hsa-miR-4433a-3p, hsa-miR-4448, hsa-miR-4451, hsa-miR-4475, hsa-miR-4478, hsa-miR-4487, hsa-miR-4499, hsa-miR-4522, hsa-miR-4536-5p, hsa-miR-4537, hsa-miR-454-3p, hsa-miR-454-5p, hsa-miR-455-3p,
hsa-miR-455-5p, hsa-miR-4635, hsa-miR-4642, hsa-miR-4649-3p, hsa-miR-4650-3p, hsa-miR-4659a-3p, hsa-miR-4659b-3p, hsa-miR-4670-3p, hsa-miR-4680-5p, hsa-miR-4683, hsa-miR-4687-5p, hsa-miR-4691-5p, hsa-miR-4693-5p, hsa-miR-4696, hsa-miR-4722-5p, hsa-miR-4728-5p, hsa-miR-4768-3p, hsa-miR-4775, hsa-miR-4793-3p, hsa-miR-4796-3p, hsa-miR-4799-5p, hsa-miR-484, hsa-miR-485-5p, hsa-miR-490-3p, hsa-miR-5002-3p,
hsa-miR-504-3p, hsa-miR-508-5p, hsa-miR-5088-3p, hsa-miR-512-3p, hsa-miR-5186, hsa-miR-5189-5p, hsa-miR-5197-5p, hsa-miR-519a-3p, hsa-miR-519b-3p, hsa-miR-519c-3p, hsa-miR-519d-3p, hsa-miR-520a-3p, hsa-miR-520b-3p, hsa-miR-520c-3p, hsa-miR-520d-3p, hsa-miR-520e-3p, hsa-miR-526b-3p, hsa-miR-541-3p, hsa-miR-541-5p, hsa-miR-542-3p, hsa-miR-548a-3p, hsa-miR-548ah-5p, hsa-miR-548aj-5p, hsa-miR-548ar-3p, hsa-miR-548as-3p,
hsa-miR-548aw, hsa-miR-548az-3p, hsa-miR-548e-3p, hsa-miR-548f-3p, hsa-miR-548f-5p, hsa-miR-548g-5p, hsa-miR-548x-5p, hsa-miR-550b-2-5p, hsa-miR-555, hsa-miR-558, hsa-miR-5582-3p, hsa-miR-5589-3p, hsa-miR-5683, hsa-miR-5692a, hsa-miR-570-3p, hsa-miR-572, hsa-miR-577, hsa-miR-580-3p, hsa-miR-593-5p, hsa-miR-6072, hsa-miR-6077, hsa-miR-6079, hsa-miR-6086, hsa-miR-612, hsa-miR-6128,
hsa-miR-6134, hsa-miR-615-3p, hsa-miR-619-3p, hsa-miR-642a-3p, hsa-miR-642a-5p, hsa-miR-642b-3p, hsa-miR-6499-3p, hsa-miR-650, hsa-miR-6506-3p, hsa-miR-6510-3p, hsa-miR-6511a-5p, hsa-miR-6512-3p, hsa-miR-6516-5p, hsa-miR-654-5p, hsa-miR-658, hsa-miR-659-3p, hsa-miR-661, hsa-miR-665, hsa-miR-6720-5p, hsa-miR-6742-3p, hsa-miR-6746-5p, hsa-miR-6749-3p, hsa-miR-6770-5p, hsa-miR-6771-3p, hsa-miR-6772-3p,
hsa-miR-6775-3p, hsa-miR-6776-5p, hsa-miR-6779-3p, hsa-miR-6779-5p, hsa-miR-6780a-5p, hsa-miR-6783-3p, hsa-miR-6785-5p, hsa-miR-6790-3p, hsa-miR-6792-3p, hsa-miR-6793-3p, hsa-miR-6799-5p, hsa-miR-6808-5p, hsa-miR-6809-5p, hsa-miR-6821-3p, hsa-miR-6845-3p, hsa-miR-6849-3p, hsa-miR-6851-3p, hsa-miR-6860, hsa-miR-6875-3p, hsa-miR-6881-3p, hsa-miR-6883-5p, hsa-miR-6884-5p, hsa-miR-6887-3p, hsa-miR-6888-3p, hsa-miR-6888-5p,
hsa-miR-6891-3p, hsa-miR-6892-3p, hsa-miR-6893-5p, hsa-miR-7-5p, hsa-miR-708-5p, hsa-miR-7106-5p, hsa-miR-7152-5p, hsa-miR-7158-3p, hsa-miR-7160-5p, hsa-miR-7162-3p, hsa-miR-744-5p, hsa-miR-764, hsa-miR-766-3p, hsa-miR-767-5p, hsa-miR-7703, hsa-miR-7851-3p, hsa-miR-7854-3p, hsa-miR-8073, hsa-miR-8485, hsa-miR-873-3p, hsa-miR-874-3p, hsa-miR-877-3p, hsa-miR-92a-3p, hsa-miR-92b-3p, hsa-miR-93-3p,
hsa-miR-93-5p, hsa-miR-939-3p, hsa-miR-940, hsa-miR-96-5p
